Organism: Homo sapiens
Source: Enrichr library Orphanet Augmented 2021
Set type: genes associated with a disease
Resource: http://www.orphadata.org/

Genes (101):
AC000367, AC004386, AC006509, AC008565, AC073055, AC073065, AC156455, ALG14, ATAD3C, ATP5MGL, BMPR1B, BTBD7P1, BTBD9, C4orf36, CA5A, CCDC122, CCNB3P1, CFAP251, CFAP97D1, CHST5, CNNM2, DPPA4, FAM228B, FGF23, GBP1P1,
GDPGP1, GPM6A, GRAMD4P3, HEPACAM, HMGN1P14, HNRNPA1P54, HTATSF1P1, HTN1, KCNJ15, KCNJ2, KCNJ3, KCNJ6, KIN, KIR3DX1, KLLN, KRT26, LCMT2, LPAR4, LRAT, LRRC69, LRRC74B, LRTM1, LYPD4, MAB21L3, MARCKSL1P2,
MAS1, MGAT4C, MTHFD2P1, MYLK3, NACA4P, NCALD, NDUFV3, NEUROD1, NEUROD2, NPFFR1, NPM1P40, NSRP1P1, OPRM1, OR7E94P, PARD6B, PCDH9, PCDHB1, PDGFA, PGM5P2, PLEKHA3, PPIAL4G, PPP5D1P, PRRG3, PSG2, REXO1L1P,
RPLP0P2, RPS3AP46, RPS6KA6, RPSAP48, SAG, SHOX, SINHCAFP3, SLC25A48, SLC35E3, SLC60A2P1, SLC9A4, SPINK9, STK33P1, SYCP3, TCF23, TMEM212, TMEM78, TPM4P1, TRIM72, USP8, Z97634, ZNF121, ZNF26, ZNF302, ZNF557,
ZPR1

Set: Autosomal dominant hypophosphatemic rickets ORPHA:89937
